Transcription factor: HAND2 (heart and neural crest derivatives expressed 2)
Species: Homo sapiens
Database: ChEA3 tissue library, other lower GI
Content: genes co-expressed with the factor in samples of this tissue

Co-expressed genes (300):
SERPINF1, APOD, ADISSP, RAB3IL1, CARD9, PLPP1, RBP1, EMP3, PLCD1, SLC2A8, IGFBP2, LAMC3, TCEAL4, CHRD, WNT4, MYC, FABP5, C1QTNF1, OLFML3, S100A4, SELENOM, PTN, CALHM2, PPP1R14A, ISLR,
TBX2, FNDC4, C1R, TMEM256-PLSCR3, DTX1, APOE, PDLIM2, TCEAL3, STRA6, OSBPL5, KCNK4, COX7A1, KCNAB3, APOC1, FBLN2, PDE4A, TGFB1I1, RAMP1, EBF4, TSPAN4, UBE2L6, IFI27L2, KLK8, MFGE8, LY6E,
CDIP1, CYP11A1, PTH1R, PLAC9, P3H3, RAB34, HOXA10, S100A6, TAFA5, FKBP11, GYPC, SMARCD3, ST6GALNAC4, FXYD1, NR2F1, FXYD5, ADRA2C, AP2A1, MAP7D3, PROK1, OSR2, RARRES2, TUBB3, LINC02572, CATSPERZ,
RP11-231P20.6, HOXD11, STMN3, RPL10, CLEC3B, APBB1, SNHG32, GPX7, NRXN2, SAMD11, CD248, CNTROB, LMCD1, SEC61B, RAB7B, COLEC11, C2, FKBP7, CENPO, LRPAP1, S100A3, GPBAR1, PDLIM4, COPZ2, TCEAL1,
SERPING1, TMEM204, CFD, STAR, CAVIN3, ITGB1BP1, PROCR, BRF2, RPRM, PEMT, PALM, CDK4, CUEDC2, CCDC85B, SYNGR1, FAM20A, RNH1, NT5C3B, HOXA6, SLC27A3, THY1, F10, RPL36A, GLIPR2, VAMP5,
GP1BB, EFS, APEX1, EVA1C, TRIP6, PLEKHA4, CCDC184, EFEMP2, IGFBP6, RTL8C, RFTN1, C1QTNF6, RPLP2, UROD, RPS8, PINLYP, CDKN2C, RPL37A, CCDC28B, NDN, NIFK, PHETA2, CPXM1, BMP1, TCF7L2,
WDR46, AIP, IFITM2, PCOLCE, ALKBH2, SEPTIN5, NAB2, IMPDH2, ANKRD13B, NOB1, AC027612.6, PRSS21, RPL22L1, SNX21, ZBTB16, PLPP3, B3GAT3, HAAO, MAPK12, BPIFA2, RPS15A, ENG, SRRM3, NUMBL, RNF25,
ABCC8, CZIB, NKD2, IL15RA, RGS16, IFITM1, TOP1MT, WNT2, RRAS, DDAH2, EXOSC7, PRAF2, POLD2, BRINP1, CNPY4, GSTM5, RARG, IFITM3, POLR1H, REM1, NEFH, SERPINH1, EVA1B, NPM3, CCR10,
STOML2, SNX17, A1BG, CORO2B, PRMT1, CDC42EP2, TSPAN9, ASPHD1, EMILIN2, TMEM37, HCFC1R1, CCS, PYGM, PODNL1, PHLDB1, AC012314.1, AC012314.2, AC012314.3, AC012314.4, AC012314.5, AC012314.6, RPS12, NXN, FHL3, EBF1,
FBXO17, CSDC2, FAH, CMTM3, EMD, PPP5C, CYP21A2, EXOSC5, SNAP47, NRM, TMEM59L, DCTN3, RIN1, PKIG, DAXX, SLC15A3, ABHD8, TUBB6, SCARA5, SLC38A5, NTMT1, HSPB2-C11orf52, RTN2, PCED1A, KCTD17,
LAG3, SYDE1, NAT14, GPR161, EFHD1, CORO6, MAGED4B, CAMKK1, PTMS, DEF8, APCDD1, REXO2, GALK1, WDR86, FCGR2A, TUBG2, VPS16, URM1, CPT1C, CLEC11A, PES1, AHCY, RBMX2, NLE1, ERCC1,
RPL29, INAFM1, BYSL, DOLK, NFATC4, ROR2, ADAMTSL4, OXA1L, CPZ, CAMK1, RPL32, THG1L, MANBAL, C11orf68, RPL18A, JOSD2, RAB24, SRM, FIBP, ARID5A, ZNF581, THPO, ADCY1, FBLN7, B4GALT7
